Relations of Homo sapiens FOXI1 in MSigDB transcription factor motif sets, through Pathway Commons

FOXI1 controls expression of ADAM23; ADAMTS14; ADGRB3; AHI1; ARTN; ASIC2; ATP1B4; ATP2A2; ATXN7L1; BCL11B; BMP5; BPIFA3; BRIP1; BUB3; C12orf57; C1QTNF3; C1orf43; C2orf73; CAB39L; CADM2; CCDC85B; CCN1; CDAN1; CDC42EP3; CDH10.
FOXI1 controls expression of CEBPA; CELF4; CHCHD7; CHD6; CILK1; CLDN8; CNBP; COL13A1; COLEC10; CPEB4; CPNE1; CRH; CRIM1; CSNK1E; CTDSPL2; CYP26B1; DMD; DOCK3; DUSP1; DUSP21; EGR2; ELAVL4; EPN1; ETV1; ETV5.
FOXI1 controls expression of FBXO11; FBXW11; FLI1; FOXD3; FOXJ3; FOXP2; FUT8; GABRE; GAL3ST4; GFRA1; GNAO1; GOLGA1; GPR142; GPRC5C; GRB7; GRIK2; GRM3; HESX1; HOXA10; HOXA11; HOXB3; HOXB8; HOXC4; HTR1B; ID1.
FOXI1 controls expression of ID2; IFNA10; IFNA17; IFNA8; IGSF9B; INMT; IQGAP2; IRS4; ITGA3; KAT6B; KCTD15; KLF12; KLF7; KRTAP17-1; KTN1; LGI1; LHX3; LINC00314; LTA; MAF; MAP2K5; MCC; MEF2C; MIDEAS; MSI2.
FOXI1 controls expression of MYL1; NAV3; NCAM1; NECTIN1; NEDD4; NEUROD2; NFIA; NIM1K; NIN; NIPBL; NKD1; NMNAT2; NOVA1; NSG2; OMD; ORC4; OTX2; PAIP2; PALMD; PARP8; PCDH17; PHTF2; PIK3C2A; PLAG1; PNMA1.
FOXI1 controls expression of PNPLA6; PPP1CB; PRDM1; PRKAG1; PRR34; PRRC2A; PRX; QRICH1; RAB3IP; RAD21; RBP2; RBP3; REEP4; REPS2; REST; RFTN2; RGMA; RPS6KB1; RTL9; RUNX2; SCAMP1; SCG3; SCML1; SCUBE3; SGK1.
FOXI1 controls expression of SHOX2; SIX5; SLC10A7; SLC35C2; SLC39A8; SLC44A1; SLIT3; SLITRK2; SLITRK6; SMARCA2; SOX15; SSH3; STOML2; SYNRG; SYT6; TBX4; TCF7L2; TJP1; TLE3; TMEM209; TNF; TNFSF15; TOB1; TSHZ2; TSPAN17.
FOXI1 controls expression of TWIST1; TWIST2; TYRO3; UBAP2L; UBE2H; UBR1; UBXN10; WDR44; WNT5A; ZBTB37; ZHX2; ZMYND8.
FOXI1 has its expression controlled by IL10; MEIS1; MYOD1; PAX4; SMAD4; TCF3; TGIF1.